spermatogenic failure 44
Xenopus laevis, Alliance of Genome Resources disease annotations

A spermatogenic failure characterized by high prevalence of acephalic sperm and reduced progressive motility of sperm that has material basis in homozygous or compound heterozygous mutation in the CEP112 gene on chromosome 17q24.1.

Identifier: DOID:0112109
Synonyms: SPGF44
Parent terms: is a autosomal recessive disease; is a spermatogenic failure
Evidence codes: IEA electronic annotation

Associated genes (1):
- cep112.L (centrosomal protein 112kDa L homeolog): implicated via orthology, IEA based on CEP112 (Hsa)
